microRNA set: 4-hydroxyproline metabolic process
Species: Homo sapiens
Database: miEAA, miRPathDB GO Biological process mature

microRNAs (1):
hsa-miR-433-5p
